Organism: Mus musculus
Source: miEAA, GO Annotations indirect mature

microRNAs (69):
- mmu-let-7b-5p
- mmu-miR-106a-5p
- mmu-miR-10a-5p
- mmu-miR-1195
- mmu-miR-1199-5p
- mmu-miR-122-5p
- mmu-miR-124-3p
- mmu-miR-124-5p
- mmu-miR-125a-3p
- mmu-miR-1298-5p
- mmu-miR-133a-3p
- mmu-miR-135a-5p
- mmu-miR-140-5p
- mmu-miR-149-5p
- mmu-miR-150-5p
- mmu-miR-155-5p
- mmu-miR-15a-5p
- mmu-miR-16-5p
- mmu-miR-17-5p
- mmu-miR-181a-5p
- mmu-miR-1894-3p
- mmu-miR-1896
- mmu-miR-19b-3p
- mmu-miR-1a-3p
- mmu-miR-200b-3p
- mmu-miR-203-3p
- mmu-miR-206-3p
- mmu-miR-20a-5p
- mmu-miR-21a-5p
- mmu-miR-22-3p
- mmu-miR-223-3p
- mmu-miR-24-3p
- mmu-miR-27a-3p
- mmu-miR-27b-3p
- mmu-miR-2861
- mmu-miR-297a-5p
- mmu-miR-29a-3p
- mmu-miR-29b-3p
- mmu-miR-29c-3p
- mmu-miR-301b-3p
- mmu-miR-3064-5p
- mmu-miR-3069-3p
- mmu-miR-3085-3p
- mmu-miR-3087-3p
- mmu-miR-3089-5p
- mmu-miR-3095-3p
- mmu-miR-3106-5p
- mmu-miR-3110-5p
- mmu-miR-330-5p
- mmu-miR-335-5p
- mmu-miR-340-5p
- mmu-miR-344d-3p
- mmu-miR-344e-3p
- mmu-miR-3470a
- mmu-miR-3471
- mmu-miR-370-3p
- mmu-miR-378a-3p
- mmu-miR-384-3p
- mmu-miR-410-3p
- mmu-miR-425-5p
- mmu-miR-434-3p
- mmu-miR-5125
- mmu-miR-5127
- mmu-miR-541-5p
- mmu-miR-546
- mmu-miR-664-3p
- mmu-miR-673-5p
- mmu-miR-7b-5p
- mmu-miR-9-5p

microRNA set: regulation of protein binding (GO:0043393)
